Organism: Canis lupus familiaris
Source: Gene Ontology annotations
Aspect: cellular component
Evidence codes: IEA electronic annotation

Genes annotated directly (1):
- HAS3 (hyaluronan synthase 3): located in, IEA

GO term: hyaluranon cable
A cable structure, surrounding some cell types (e.g. proximal or bronchial tubular epithelial cells), and composed of hyaluranon (HA), a ubiquitous connective tissue glycosaminoglycan.
Identifier: GO:0036117
Synonyms: HA cable
Parent terms: is a cellular anatomical structure; part of extracellular region
